Organism: Homo sapiens
Source: MSigDB 2026.2.Hs, GO biological process

Members (17):
ABCD1, ABCD2, AVP, AVPR1A, CD74, EDN1, EDN2, FABP5, IL1B, MIR132, MIR204, MIR766, PIBF1, PLA2G3, PLAA, PTGS2, SIRT1

Gene set: GOBP_REGULATION_OF_UNSATURATED_FATTY_ACID_BIOSYNTHETIC_PROCESS
regulation of unsaturated fatty acid biosynthetic process
Exact source: GO:2001279
